# tube development

Organism: Macaca mulatta
Source: Gene Ontology annotations
Aspect: biological process
Further genes annotated only to more specific terms: 356
Evidence codes: IEA electronic annotation

The process whose specific outcome is the progression of a tube over time, from its initial formation to a mature structure. Epithelial and endothelial tubes transport gases, liquids and cells from one site to another and form the basic structure of many organs and tissues including lung and trachea, kidney, the mammary gland, the vascular system and the gastrointestinal and urinary-genital tracts.

Genes annotated directly: involved in, IEA (11):
ADGRG1, BMPER, PLXNA2, PLXNA4, PROX1, PROX2, ROBO1, ROBO2, ROBO3, SALL1, SHH

Identifier: GO:0035295
Parent terms: is a anatomical structure development; part of multicellular organism development
Child terms with annotated genes: neural tube development (39); respiratory tube development (38); embryonic heart tube development (37); tube morphogenesis (283); metanephric part of ureteric bud development (3); digestive tract development (48); oviduct development (2); semicircular canal development (3); paramesonephric duct development (3); renal tubule development (41); otic vesicle development (3); collecting duct development (7); mesonephric tubule development (40); metanephric tubule development (9); nephric duct development (7); ureter development (7); seminiferous tubule development (2); epididymis development (2)
